Organism: Homo sapiens
Source: Gene Ontology annotations
Aspect: biological process
Evidence codes: IBA biological aspect of ancestor; TAS traceable author statement

Genes annotated directly (4):
- AGFG1 (ArfGAP with FG repeats 1): involved in, IBA
- AGFG2 (ArfGAP with FG repeats 2): involved in, IBA
- PYGO1 (pygopus family PHD finger 1): involved in, IBA
- TNP1 (transition protein 1): involved in, TAS PMID:12743712

Further genes annotated to more specific terms (16):
EPC1, SELENOF, CHD5, TNP2, PSME4, CCER1, H2BC1, H1-7, BRDT, PIWIL1, RNF8, PRM1, KAT5, SRPK1, TSSK6, SYCP3

GO term: spermatid nucleus differentiation
The specialization of the spermatid nucleus during the development of a spermatid into a mature male gamete competent for fertilization.
Identifier: GO:0007289
Synonyms: spermatid nuclear differentiation
Parent terms: is a nucleus organization; part of spermatid development
Child terms with annotated genes: spermatid nucleus elongation (2); sperm DNA condensation (17)
